Organism: Candida dubliniensis CD36
Source: Gene Ontology annotations
Aspect: molecular function
Evidence codes: IEA electronic annotation

Genes annotated directly (1):
- RIT1: enables, IEA

GO term: tRNA adenosine(64)-2'-O-ribosylphosphate transferase activity
Catalysis of the transfer of a phosphoribosyl group from 5'-phosphoribosyl-1'-pyrophosphate to position 64 of initiator tRNA.
Identifier: GO:0043399
Synonyms: initiator tRNA phosphoribosyl-transferase activity; tRNA A64-2'-O-ribosylphosphate transferase activity
Parent terms: is a pentosyltransferase activity; is a catalytic activity, acting on a tRNA
